# nuclear type mitochondrial complex I deficiency 11

Organism: Rattus norvegicus
Source: Alliance of Genome Resources disease annotations
Evidence codes: IEA electronic annotation

A nuclear type mitochondrial complex I deficiency that has material basis in homozygous or compound heterozygous mutation in the NDUFAF1 gene on chromosome 15q15.1.

Associated genes (1):
- Ndufaf1 (NADH:ubiquinone oxidoreductase complex assembly factor 1): implicated via orthology, IEA based on NDUFAF1 (Hsa)

Identifier: DOID:0112089
Synonyms: MC1DN11; NDUFAF1-related condition
Parent terms: is a autosomal recessive disease; is a nuclear type mitochondrial complex I deficiency
